# platelets

Organism: Homo sapiens
Source: Harmonizome dataset Phosphosite Textmining Biological Term Annotations
Set type: biological term
Association: protein-biological term associations by occurrence of biological term in abstracts of publications describing phosphosite on protein
Measurement: association by text-mining

Genes (97):
LASP1, MPL, MAPK14, VASP, GSK3A, DOK1, CASS4, VTN, GNA13, SLC6A4, MPIG6B, F5, PIP4K2A, SELP, ATP2B4, LYN, ACTN1, PTPN1, MYH2, PTPN6, DAB2, PLA2G4A, PPP1R9B, PDE3A, SLC25A5,
CD84, PRKD1, INPP5D, MSN, SHC1, LIMK1, FGB, SPN, F11R, CLEC1B, PLCG2, HCLS1, ACVR1B, GP1BA, WIPF1, PRKD2, TGFB1I1, NAGK, CBL, RASGRP2, PTK2, RGS18, CFL1, PRKCQ, ADK,
NOS3, AKT1, SYN1, PEAR1, MAPK3, WNK2, PPP1R12A, STAT5A, LCP2, MYH9, HSPB1, CD36, GSK3B, MAPK1, SNAP23, ITGB2, C3, PPP1R14A, FLNA, GUCY1B1, VCL, GP1BB, ADD1, RAP1GAP2, PECAM1,
ITGB3, PRKCZ, PROS1, PLEK, PTGIR, SYK, P2RX6, MYL12B, SRC, PRKCH, LAT, PRKCD, PTPN18, TBXA2R, DAPP1, YES1, WAS, VIM, LY6G6F, GNAZ, PLCG1, BTK
